Organism: Mus musculus
Source: Gene Ontology annotations
Aspect: biological process
Evidence codes: IBA biological aspect of ancestor; IEA electronic annotation; ISO sequence orthology; ISS sequence or structural similarity

Genes annotated directly (1):
- Cep19 (centrosomal protein 19): involved in, ISS; IBA; IEA; ISO

GO term: trans-Golgi to periciliary membrane compartment transport
The directed movement of substances from the trans-Golgi network to the periciliary membrane compartment, the specialized region of the plasma membrane surrounding the base of the cilium including the ciliary pocket, via vesicle-mediated transport.
Identifier: GO:0097712
Parent terms: is a Golgi to plasma membrane transport; part of cilium assembly
